Charcot-Marie-Tooth disease type 2B2
Homo sapiens, GenCC gene-disease validity submissions

Identifier: MONDO:0011570

Genes (1):
- PNKP (polynucleotide kinase 3'-phosphatase): strong (autosomal recessive, Labcorp Genetics (formerly Invitae)) PMID:30039206; supportive (autosomal recessive, Orphanet) PMID:30039206; strong (autosomal recessive, PanelApp Australia) PMID:31436889 PMID:31707899

Shown not to apply (1):
- MED25 (mediator complex subunit 25): disputed evidence (autosomal recessive, ClinGen) PMID:11112660
